# LINC00958

Organism: Homo sapiens
Source: miEAA, NPInter precursor

microRNAs (11):
- hsa-mir-122
- hsa-mir-150
- hsa-mir-181c
- hsa-mir-181d
- hsa-mir-196a-2
- hsa-mir-206
- hsa-mir-210
- hsa-mir-24-1
- hsa-mir-6807
- hsa-mir-99a
- hsa-mir-99b
